Organism: Rattus norvegicus
Source: miEAA, miRWalk GO mature

microRNAs (13):
- rno-miR-378a-3p
- rno-miR-1-3p
- rno-miR-221-3p
- rno-miR-290
- rno-miR-31a-5p
- rno-miR-30c-5p
- rno-miR-144-3p
- rno-miR-145-5p
- rno-miR-320-3p
- rno-miR-133b-3p
- rno-miR-222-3p
- rno-miR-322-5p
- rno-miR-133a-3p

microRNA set: GO0043231 intracellular membrane bounded organelle
